Organism: Xenopus tropicalis
Source: Gene Ontology annotations
Aspect: biological process
Evidence codes: IBA biological aspect of ancestor

Genes annotated directly (1):
- aoc1 (amine oxidase, copper containing 1): involved in, IBA

Further genes annotated to more specific terms (8):
agmat, agmat.2, azin1, azin2, LOC100498433, LOC100498594, odc1, sat1

GO term: putrescine metabolic process
The chemical reactions and pathways involving putrescine, 1,4-diaminobutane; putrescine can be formed by decarboxylation of ornithine and is the metabolic precursor of spermidine and spermine.
Identifier: GO:0009445
Synonyms: putrescine metabolism
Parent terms: is a polyamine metabolic process
Child terms with annotated genes: putrescine biosynthetic process (7); putrescine catabolic process (1)
